Organism: Homo sapiens
Source: LncTarD

Positively regulated targets (2):
- APC (APC regulator of Wnt signaling pathway): Diffuse large b-cell lymphoma, ceRNA(miR-135b-5p), cell proliferation(-);cell viability(-);cell cycle(-);apoptosis process(+); PMID 30874550
- SMAD5 (SMAD family member 5): Nasopharynx carcinoma, ceRNA(miR-106a-5p), cell proliferation(+);cell migration(+);cell invasion(+);epithelial to mesenchymal transition(+);tumorigenesis(+); PMID 31557058

Negatively regulated targets (1):
- miR-135b-5p: Diffuse large b-cell lymphoma, sponge, cell proliferation(-);cell viability(-);cell cycle(-);apoptosis process(+); PMID 30874550

Regulator (lncRNA or gene): SMAD5-AS1 (SMAD5 antisense RNA 1)
